# Restrictive Lung Disease

Organism: Homo sapiens
Source: Harmonizome dataset DisGeNET Gene-Disease Associations
Set type: disease
Association: gene-disease associations curated from genetic association studies
Measurement: genetic association by data aggregation from genome-wide association and other genetic association studies

Genes (12):
- RNPC3 (RNA binding region (RNP1, RRM) containing 3)
- HPS1 (HPS1 biogenesis of lysosomal organelles complex 3 subunit 1)
- HLA-B (major histocompatibility complex, class I, B)
- IL1B (interleukin 1 beta)
- SMCHD1 (structural maintenance of chromosomes flexible hinge domain containing 1)
- IL1A (interleukin 1 alpha)
- FGL1 (fibrinogen like 1)
- SFTPD (surfactant protein D)
- TNF (tumor necrosis factor)
- AP3B1 (adaptor related protein complex 3 subunit beta 1)
- LGALS3 (galectin 3)
- HAMP (hepcidin antimicrobial peptide)

Link: https://www.disgenet.org/browser/0/1/0/C0085581
